detection of mechanical stimulus involved in sensory perception
Canis lupus familiaris, Gene Ontology annotations

The series of events in which a mechanical stimulus is received and converted into a molecular signal as part of sensory perception.

Identifier: GO:0050974
Synonyms: sensory detection of mechanical stimulus; sensory detection of mechanical stimulus during sensory perception; sensory perception, sensory detection of mechanical stimulus; sensory perception, sensory transduction of mechanical stimulus; sensory transduction of mechanical stimulus; sensory transduction of mechanical stimulus during sensory perception
Parent terms: is a detection of stimulus involved in sensory perception; is a detection of mechanical stimulus; part of sensory perception of mechanical stimulus
Child terms with annotated genes: detection of mechanical stimulus involved in sensory perception of sound (6); detection of mechanical stimulus involved in sensory perception of pain (3); detection of mechanical stimulus involved in sensory perception of touch (2)
Aspect: biological process
Evidence codes: IEA electronic annotation

Genes annotated directly: involved in, IEA (5):
- SCN11A (sodium voltage-gated channel alpha subunit 11)
- SCN9A (sodium voltage-gated channel alpha subunit 9)
- TRPA1 (transient receptor potential cation channel subfamily A member 1)
- SCN10A (sodium voltage-gated channel alpha subunit 10)
- LHFPL5 (LHFPL tetraspan subfamily member 5)

Further genes annotated to more specific terms (9):
CHRNA10, KCNA1, TMC2, KIT, TMC1, WHRN, KCNQ1, TMEM87A, SCN1A
